GOBP_MONOCYTE_CHEMOTAXIS
Mus musculus, MSigDB 2026.2.Mm, GO biological process

monocyte chemotaxis

Exact source: GO:0002548

Members (46):
- Aif1 (allograft inflammatory factor 1)
- Ano6 (anoctamin 6)
- Anxa1 (annexin A1)
- App (amyloid beta precursor protein)
- Calca (calcitonin/calcitonin-related polypeptide, alpha)
- Ccl1 (C-C motif chemokine ligand 1)
- Ccl12 (C-C motif chemokine ligand 12)
- Ccl2 (C-C motif chemokine ligand 2)
- Ccl26 (C-C motif chemokine ligand 26)
- Ccl3 (C-C motif chemokine ligand 3)
- Ccl5 (C-C motif chemokine ligand 5)
- Ccn3 (cellular communication network factor 3)
- Ccr1 (C-C motif chemokine receptor 1)
- Ccr1l1 (C-C motif chemokine receptor 1 like 1)
- Ccr2 (C-C motif chemokine receptor 2)
- Creb3 (cAMP responsive element binding protein 3)
- Ctsg (cathepsin G)
- Cx3cr1 (C-X3-C motif chemokine receptor 1)
- Cxcl10 (C-X-C motif chemokine ligand 10)
- Cxcl12 (C-X-C motif chemokine ligand 12)
- Cxcl17 (C-X-C motif chemokine ligand 17)
- Defb25 (defensin beta 25)
- Dusp1 (dual specificity phosphatase 1)
- Flt1 (FMS-like tyrosine kinase 1)
- Fpr2 (formyl peptide receptor 2)
- Gpr35 (G protein-coupled receptor 35)
- Grem1 (gremlin 1, DAN family BMP antagonist)
- Hmgb1 (high mobility group box 1)
- Lgals3 (lectin, galactose binding, soluble 3)
- Lgmn (legumain)
- Lyn (Lyn proto-oncogene, Src family tyrosine kinase)
- Mospd2 (motile sperm domain containing 2)
- Msmp (microseminoprotein, prostate associated)
- Myo9b (myosin IXb)
- Nbl1 (NBL1, DAN family BMP antagonist)
- Ninj1 (ninjurin 1)
- Pdgfb (platelet derived growth factor subunit B)
- Pla2g7 (phospholipase A2, group VII (platelet-activating factor acetylhydrolase, plasma))
- Ptpro (protein tyrosine phosphatase receptor type O)
- Rps19 (ribosomal protein S19)
- S100a14 (S100 calcium binding protein A14)
- Serpine1 (serine (or cysteine) peptidase inhibitor, clade E, member 1)
- Slamf8 (SLAM family member 8)
- Slit2 (slit guidance ligand 2)
- Tnfsf11 (tumor necrosis factor (ligand) superfamily, member 11)
- Tnfsf18 (tumor necrosis factor (ligand) superfamily, member 18)
